Organism: Homo sapiens
Source: Harmonizome dataset DisGeNET Gene-Disease Associations
Set type: disease
Association: gene-disease associations curated from genetic association studies
Measurement: genetic association by data aggregation from genome-wide association and other genetic association studies

Genes (11):
ABCB4, CD14, GPT, HSPB1, HSPB2, HSPB3, MAPKAPK2, MUTYH, PCNA, SERPINA1, TGFBR2

Gene set: Hepatobiliary Cancer
Link: https://www.disgenet.org/browser/0/1/0/C3544266
